Organism: Homo sapiens
Source: Human Phenotype Ontology gene annotations

Genes with this phenotype in their diseases (5):
- SLF2 (SMC5/6 complex localization factor 2): Atelis syndrome 1 (OMIM:620184, 1/7)
- DHRS3 (dehydrogenase/reductase 3): craniosynostosis-scoliosis syndrome (OMIM:621499, 1/1)
- TBC1D32 (TBC1 domain family member 32): Alsahan-Harris syndrome (OMIM:621307, 1/1)
- SIN3A (SIN3 transcription regulator family member A): chromosome 15q24 deletion syndrome (OMIM:613406, 2/11)
- H4C3 (H4 clustered histone 3): Tessadori-van Haaften neurodevelopmental syndrome 1 (OMIM:619758, 1/3)

Phenotype: Glue ear
Middle ear is filled with glue-like fluid instead of air.
Identifier: HP:0040262
Parent terms: is a Otitis media
